Transcription factor: ZNF3 (zinc finger protein 3)
Species: Homo sapiens
Database: ChEA3 tissue library, lymphatic
Content: genes co-expressed with the factor in samples of this tissue

Co-expressed genes (300):
PHF14, ZSCAN2, LTO1, ZNF135, PRPF3, FAM177B, SOX11, PHEX, UPF2, RP11-756G12.1, HNRNPA1L3, RPL7P1, RNF41, SEC62, FTH1P2, FIP1L1, ZNF397, RUNDC1, GDF11, RP11-461G12.2, RP11-305B6.1, ZNF24, CCDC191, RPL21P129, THRAP3,
UIMC1, ZNF714, ZNF143, CHD7, RPL39P5, RUFY1, DYNC2I1, KAT14, ABCD1P4, RPL12P16, RP11-876N24.1, ZNF737, ZNF875, TCEANC, ZNF836, TMEM255A, MTND1P9, ZNF182, ZSCAN29, IL24, NOAZFP, ZNF343, CETN3, GTPBP10, ZNF461,
HMGN1P37, ZRANB3, TUNAR, HNRNPA1P28, HNRNPA1P67, EEF1GP1, RP11-356M20.2, WNT3, MYO1E, HNRNPA1P13, SAAL1, ABCB7, RRP15, RP1-241P17.4, UTP23, DHFR2, MACO1, PTMAP1, ABCA6, TTF1, QRSL1, ZFP30, ATL1, INTS8, RPL7P23,
CCDC112, AC007563.4, ARF4P4, SLC4A1AP, AP3B1, EIF4HP1, TOP1MT, RAD17, AC009963.5, RP11-287F9.1, HNRNPA1P6, ZNF804A, CBR4, RP13-395E19.4, ZNF251, RP11-454P7.1, RPL7P9, FABP7P1, ZNF852, USP47, SMARCE1, ZSCAN30, ELP2, RBM8B, HRK,
RP11-318A15.7, RP11-471L13.3, INTS4, OR7E46P, AC097721.1, AMN1, EIF4BP7, LOC102724594, ZNF766, CDCA7L, GNL3L, ZNF234, RPL23AP52, RP11-475I24.1, SAFB, MTND2P15, EIF1P3, RP11-111F16.2, NPM1P27, ST13P6, KIAA1210, GALNT8, CTD-2410N18.5, ZNF253, RP11-613F7.1,
ZNF570, ZNF184, ZNF557, RP4-613B23.5, PPP1R17, ZNF567, ADAMTS7P4, SNX29P1, SMARCC1, ZNF616, TGS1, RP11-181C21.4, FUNDC2P2, SART3, PLEKHG4B, RHEBP1, SAP30BP, AATF, STRBP, CYFIP2, RPL18AP3, CBX1, RP3-477M7.5, ZIK1, RGS7,
PMF1-BGLAP, TRIM34, TARS3, FAM3C2P, RP11-113D6.3, NUP107, AIMP1, RPEP1, NBPF25P, THOC5, AC092106.2, ZNF101, SNRPEP6, SNX25, TRAPPC13, GRIK3, ZNF146, ZNF45, RBAK, MTCO1P23, MFHAS1, ICE2, ZNF555, NPM1P25, BNIP3P41,
PSMC3IP, SUMO2P7, POLR3D, AC079776.4, TSLIG2, OR52B3P, SEC63P2, MTND1P20, CHI3L2, ZNF136, XPO6P1, RABEP1, LHX2, CTCF, PPFIBP2, NPM1P28, LL22NC03-22A12.9, ZKSCAN5, DDX23, ADAMTS6, RP11-1029F8.1, RP11-710M11.1, DAP3P2, TRIM60P18, PPIL4,
HNRNPA1P4, TRIP4, GLRA3, ARL4AP2, ZNF260, TNR, SENP2, NFYA, WAC, FAM133B, TCEANC2, ZNF607, TBCK, RPL22P18, CHD4, SP140, HNRNPA1P69, ZKSCAN1, MTND6P22, MFAP1P1, MEX3C, PDCD7, LSG1, GNRHR2P1, GID4,
DNMT3A, SCAF4, TERF2, SF3B2, NUDT6, TPT1P12, AC092578.1, ZNF7, RPL7P43, ZFP62, OSBPL2, PDCL3P4, RBM34, ZNF202, GKAP1, POLR2B, ANKRD17, ZNF432, RP11-321N4.5, RP11-23E10.4, RTTN, METTL16, N4BP3, SMIM14, DCP1B,
ACTR8, INTS14, RPL14P1, ZNF606, DDHD2, RP11-64B16.2, TMEM192, OSBPL11, RAB3IP, CNTRL, ZNF252P, CASK, ZFP37, GM2A, EIF4A1P10, BOD1L1, BCL9, TADA2A, ZNF544, GMEB1, ZNF33B, WDR19, FCMR, PRR36, NUBPL,
SLC2A11, ZNF678, ZNF853, ABRAXAS1, MTCO3P12, RP3-403A15.1, DDX18, BEND5, MAJIN, CIRSR, AC016739.2, ARHGAP25, RHOXF2, RALGPS2, EFHB, GOLGA6L10, DCLRE1C, ATP6V1E2, FAM81A, CACYBPP2, PKNOX2, TRIM32, HHAT, RPS15AP11, OSBPL10
